GO term: skeletal muscle contraction
Species: Sus scrofa
Database: Gene Ontology annotations
Description: A process in which force is generated within skeletal muscle tissue, resulting in a change in muscle geometry. Force generation involves a chemo-mechanical energy conversion step that is carried out by the actin/myosin complex activity, which generates force through ATP hydrolysis. In the skeletal muscle, the muscle contraction takes advantage of an ordered sarcomeric structure and in most cases it is under voluntary control.
Identifier: GO:0003009
Parent terms: is a striated muscle contraction; part of musculoskeletal movement
Child terms with annotated genes: voluntary skeletal muscle contraction (1); involuntary skeletal muscle contraction (1)
Aspect: biological process
Evidence codes: IBA biological aspect of ancestor; IEA electronic annotation

Genes annotated directly (4):
- CHRNA1 (cholinergic receptor nicotinic alpha 1 subunit): involved in, IBA; IEA
- JSRP1 (junctional sarcoplasmic reticulum protein 1): involved in, IBA; IEA
- TNNC2 (troponin C2, fast skeletal type): involved in, IEA; IBA
- TNNT3 (troponin T3, fast skeletal type): involved in, IEA

Genes annotated directly: involved in, IBA (10):
CHRNB1, CHRND, CHRNG, LOC100512810, MB, PVALEF, STAC, STAC3, TNNC1, TNNI3

Further genes annotated to more specific terms (2):
- TNNT1 (troponin T1, slow skeletal type)
- GAA (alpha glucosidase)
